Set: PMC9288482-41419 2022 5078 MOESM12 ESM.xlsx-19 Gene-Set High In KIT models-Overlapping Gene-Set 19 KIT
Species: Homo sapiens
Database: Enrichr library Rummagene kinases
Study: PMC9288482
Set type: gene sets mined from supplementary tables of open-access papers
Resource: https://rummagene.com/

Genes (16):
- APOE (apolipoprotein E)
- BOD1 (biorientation of chromosomes in cell division 1)
- BOD1L2 (biorientation of chromosomes in cell division 1 like 2)
- COL10A1 (collagen type X alpha 1 chain)
- HIPK1 (homeodomain interacting protein kinase 1)
- IFI27 (interferon alpha inducible protein 27)
- IFI27L1 (interferon alpha inducible protein 27 like 1)
- IFI27L2 (interferon alpha inducible protein 27 like 2)
- IFIT1 (interferon induced protein with tetratricopeptide repeats 1)
- IFIT1B (interferon induced protein with tetratricopeptide repeats 1B)
- LENEP (lens epithelial protein)
- MX1 (MX dynamin like GTPase 1)
- MX2 (MX dynamin like GTPase 2)
- OAS2 (2'-5'-oligoadenylate synthetase 2)
- PLCG2 (phospholipase C gamma 2)
- TPO (thyroid peroxidase)
